# retinitis pigmentosa 69

Organism: Homo sapiens
Source: GenCC gene-disease validity submissions

Genes (1):
- KIZ (kizuna centrosomal protein): strong (autosomal recessive, Labcorp Genetics (formerly Invitae)) PMID:18423593 PMID:24680887; strong (autosomal recessive, G2P) PMID:24680887 PMID:28837078; strong (autosomal recessive, PanelApp Australia) PMID:24680887 PMID:29057815

Identifier: MONDO:0014345
